Organism: Danio rerio
Source: FishEnrichr library Anatomy GeneRIF
Set type: genes linked to the term through PubMed papers that mention both

Genes (36):
ahr2, apol1, cd36, cftr, chn1, cyp1a, emx3, fgf4, hnf1ba, ift38, isl1a, kank2, kcnk10a, ltbp3, mt, mustn1a, mustn1b, myh7, nf2b, nkx2-5, nkx2.7, nphs1, nr1h3, ntn1a, ntn1b,
pax6b, pitx2, prrx1b, sec13, sec31a, sec63, smtnl2, sp7, tpcn2, trappc11, vps18

Set: anatomical space
